Set: PMC6778157-40169 2019 243 MOESM1 ESM.xlsx-Down Syndrome-Gene
Species: Homo sapiens
Database: Enrichr library Rummagene signatures
Study: PMC6778157
Set type: gene sets mined from supplementary tables of open-access papers
Resource: https://rummagene.com/

Labelled down (42):
AFP APP BACE1 BACE2 CBFA2T3 CBS CGB1 CGB2 CGB3 CGB5 CGB7 CGB8 COL6A1 CRLF2 DCXR DOP1B DSCAM DSCAML1 DYRK1A ETS2 GATA1 GATD3 GET1 GLIS2 LHB
MTHFR MTRR PAPPA PIGP PSMG1 RCAN1 RCAN2 RCAN3 RIPPLY3 RUNX1 S100B SIM1 SIM2 SOD1 TTC3 UBB VPS26C
